GO term: cleavage furrow formation
Species: Xenopus tropicalis
Database: Gene Ontology annotations
Description: Generation of the cleavage furrow, a shallow groove in the cell surface near the old metaphase plate that marks the site of cytokinesis. This process includes the recruitment and localized activation of signals such as RhoA at the site of the future furrow to ensure that furrowing initiates at the correct site in the cell.
Identifier: GO:0036089
Parent terms: is a cytokinetic process; is a plasma membrane invagination; part of cytoskeleton-dependent cytokinesis
Child terms with annotated genes: mitotic cleavage furrow formation (1)
Aspect: biological process
Evidence codes: IBA biological aspect of ancestor; ISS sequence or structural similarity

Genes annotated directly (2):
- aurkb (aurora kinase B): acts upstream of or within, ISS
- snx33 (sorting nexin 33): acts upstream of or within, ISS | involved in, IBA

Genes annotated directly: involved in, IBA (6):
snx9, spire1, LOC100485551, snx18, spire2, mtrr

Further genes annotated to more specific terms (1):
plk1
